LINC00485 (long independently transcribed non-coding RNA 485)
Homo sapiens, LncTarD

Positively regulated targets (1):
- MYC (MYC proto-oncogene, bHLH transcription factor): Lung cancer, sponge, cancer progression(+); PMID 33237626
